Cbfb (core binding factor beta) (part 1 of 3)
Mus musculus, TFLink, small- and large-scale evidence

Targets (10071):
1110004F10Rik, 1500011B03Rik, 1700010I14Rik, 1700056E22Rik, 1700064H15Rik, 1810010H24Rik, 1810024B03Rik, 1810049J17Rik, 1810062G17Rik, 2010109A12Rik, 2010315B03Rik, 2200002D01Rik, 2210016L21Rik, 2310022A10Rik, 2310057M21Rik, 2410002F23Rik, 2510039O18Rik, 2610008E11Rik, 2610021A01Rik, 2610318N02Rik, 2700049A03Rik, 2810021J22Rik, 2810408A11Rik, 3110001I22Rik, 3110070M22Rik,
3300002I08Rik, 4833439L19Rik, 4930503L19Rik, 4930519G04Rik, 4930519P11Rik, 4930523C07Rik, 4930524J08Rik, 4930544D05Rik, 4930553M12Rik, 4930558K02Rik, 4933402J07Rik, 4933406P04Rik, 4933424G06Rik, 4933427D14Rik, 4933430I17Rik, 5330417H12Rik, 6430548M08Rik, 6430550D23Rik, 6820408C15Rik, 9130213A22Rik, 9130230L23Rik, 9430015G10Rik, 9430069I07Rik, 9530068E07Rik, A330017A19Rik,
A430033K04Rik, A530084C06Rik, A630001G21Rik, A630095N17Rik, A730061H03Rik, A830005F24Rik, A830031A19Rik, A930002H24Rik, AA474408, Aaas, Aacs, Aagab, Aak1, Aamdc, Aamp, Aar2, Aars1, Aars2, Aarsd1, Aasdh, Aasdhppt, Aatf, AB124611, Abca1, Abca17,
Abca2, Abca3, Abca5, Abca6, Abca7, Abcb1b, Abcb4, Abcb6, Abcb7, Abcb8, Abcb9, Abcc1, Abcc10, Abcc4, Abcc5, Abcd1, Abcd3, Abcd4, Abce1, Abcf1, Abcf2, Abcf3, Abcg1, Abcg2, Abcg3,
Abhd10, Abhd11, Abhd12, Abhd13, Abhd14a, Abhd14b, Abhd15, Abhd16a, Abhd17a, Abhd17b, Abhd17c, Abhd18, Abhd2, Abhd4, Abhd5, Abhd6, Abhd8, Abi1, Abi2, Abi3, Abitram, Abl1, Abl2, Ablim1, Ablim2,
Abr, Abraxas1, Abraxas2, Abt1, Abtb1, Abtb2, Abtb3, Acaa1a, Acaa2, Acaca, Acacb, Acad10, Acad11, Acad12, Acad8, Acad9, Acadl, Acadm, Acads, Acadsb, Acadvl, Acap1, Acap2, Acap3, Acat1,
Acat2, Acbd3, Acbd4, Acbd5, Acbd6, Accs, Acd, Acer2, Acer3, Ache, Acin1, Acly, Aco1, Aco2, Acot13, Acot2, Acot7, Acot8, Acot9, Acox1, Acox3, Acp1, Acp2, Acp5, Acp6,
Acsf2, Acsf3, Acsl1, Acsl3, Acsl4, Acss1, Acss2, Actb, Actg1, Actg2, Actl6a, Actn1, Actn2, Actn3, Actr10, Actr1b, Actr2, Actr3, Actr5, Actr6, Actr8, Acvr1b, Acvr2a, Acvr2b, Acvrl1,
Acy1, Acyp1, Adam10, Adam15, Adam17, Adam19, Adam32, Adam9, Adamts10, Adamts17, Adamts6, Adamtsl2, Adamtsl5, Adap1, Adap2, Adar, Adarb1, Adat1, Adat2, Adat3, Adck1, Adck2, Adck5, Adcy3, Adcy7,
Adcy9, Add1, Add3, Adgra2, Adgrb2, Adgre5, Adgrg5, Adgrl1, Adgrl3, Adh5, Adi1, Adipor1, Adipor2, Adk, Adnp, Adnp2, Ado, Adpgk, Adprh, Adprhl1, Adprm, Adprs, Adra1a, Adra2b, Adrb1,
Adrb2, Adrm1, Adsl, Adss1, Adss2, Aebp2, Aen, Afap1, Afdn, Aff1, Aff4, Afg1l, Afg2a, Afg3l1, Afg3l2, Afmid, Afp, Aftph, Aga, Agap3, Agbl3, Agfg1, Agfg2, Aggf1, Agk,
Agl, Ago1, Ago2, Ago3, Ago4, Agpat1, Agpat2, Agpat3, Agpat4, Agps, Agrn, Agtpbp1, Ahctf1, Ahcyl1, Ahcyl2, Ahdc1, Ahi1, Ahnak, Ahsa1, Ahsa2, AI854703, AI987944, Aida, Aif1, Aig1,
Aim2, Aimp1, Aimp2, Aip, Aire, Airim, Ajuba, Ak2, Ak3, Ak4, Ak6, Ak8, Ak9, Akain1, Akap1, Akap10, Akap11, Akap13, Akap17b, Akap7, Akap8, Akap8l, Akap9, Akip1, Akirin1,
Akirin2, Akna, Akr1a1, Akr1b1, Akr1c12, Akr1c13, Akr1c20, Akt1, Akt1s1, Akt2, Akt3, Aktip, Alad, Alcam, Aldh18a1, Aldh1l2, Aldh2, Aldh3a2, Aldh3b1, Aldh4a1, Aldh6a1, Aldh7a1, Aldh9a1, Aldoa, Alg10,
Alg11, Alg12, Alg13, Alg14, Alg2, Alg3, Alg5, Alg6, Alg8, Alg9, Alkbh1, Alkbh2, Alkbh3, Alkbh4, Alkbh5, Alkbh6, Alkbh7, Alkbh8, Alms1, Aloxe3, Als2, Als2cl, Alyref, Alyref2, Amacr,
Ambra1, Amd1, Amdhd1, Amdhd2, Amer1, Amer3, Amfr, Amigo3, Ammecr1, Amn1, Amotl2, Ampd2, Ampd3, Amz1, Amz2, Anapc1, Anapc10, Anapc11, Anapc13, Anapc15, Anapc16, Anapc2, Anapc4, Anapc5, Anapc7,
Ang, Angel1, Angel2, Angptl4, Ank, Ankhd1, Ankib1, Ankle1, Ankle2, Ankmy2, Ankra2, Ankrd10, Ankrd12, Ankrd13a, Ankrd13b, Ankrd13c, Ankrd13d, Ankrd16, Ankrd17, Ankrd24, Ankrd28, Ankrd35, Ankrd37, Ankrd39, Ankrd40,
Ankrd42, Ankrd44, Ankrd46, Ankrd48, Ankrd50, Ankrd52, Ankrd54, Ankrd55, Ankrd6, Ankrd60, Ankrd9, Anks1, Anks3, Ankzf1, Anln, Ano10, Ano6, Ano7, Ano8, Anp32a, Anp32b, Anp32e, Antkmt, Anxa1, Anxa11,
Anxa2, Anxa5, Anxa6, Aoah, Ap1ar, Ap1b1, Ap1g1, Ap1m1, Ap1s1, Ap1s2, Ap1s3, Ap2a1, Ap2a2, Ap2b1, Ap2m1, Ap2s1, Ap3b1, Ap3d1, Ap3m1, Ap3m2, Ap3s1, Ap3s2, Ap4b1, Ap4e1, Ap4m1,
Ap4s1, Ap5b1, Ap5m1, Ap5s1, Ap5z1, Apaf1, Apbb1, Apbb1ip, Apbb2, Apbb3, Apc, Apc2, Apeh, Apex1, Apex2, Aph1a, Aph1c, Api5, Apip, Aplf, Aplp2, Apmap, Apobec1, Apobec3, Apobr,
Apoc2, Apol7e, Apoo, Apool, App, Appbp2, Appl1, Appl2, Aprt, Aptx, Aqp11, Aqp3, Aqp9, Aqr, Araf, Arap1, Arap2, Arb2a, Arc, Arcn1, Areg, Arf1, Arf2, Arf3, Arf4,
Arf5, Arf6, Arfgap1, Arfgap2, Arfgap3, Arfgef1, Arfgef2, Arfip1, Arfip2, Arfrp1, Arg1, Arg2, Arglu1, Arhgap1, Arhgap10, Arhgap11a, Arhgap12, Arhgap15, Arhgap17, Arhgap18, Arhgap19, Arhgap21, Arhgap22, Arhgap24, Arhgap25,
Arhgap26, Arhgap27, Arhgap29, Arhgap30, Arhgap31, Arhgap33, Arhgap35, Arhgap39, Arhgap4, Arhgap45, Arhgap9, Arhgdia, Arhgdib, Arhgef1, Arhgef10, Arhgef10l, Arhgef11, Arhgef12, Arhgef15, Arhgef17, Arhgef18, Arhgef19, Arhgef2, Arhgef3, Arhgef39,
Arhgef40, Arhgef6, Arhgef7, Arhgef9, Arid1a, Arid1b, Arid2, Arid3a, Arid3b, Arid3c, Arid4a, Arid4b, Arid5a, Arih1, Arih2, Ark2n, Arl1, Arl10, Arl11, Arl13b, Arl14ep, Arl15, Arl16, Arl2, Arl2bp,
Arl3, Arl4a, Arl4c, Arl4d, Arl5a, Arl5b, Arl5c, Arl6, Arl6ip1, Arl6ip4, Arl6ip5, Arl6ip6, Arl8a, Arl8b, Armc1, Armc10, Armc2, Armc5, Armc6, Armc7, Armc8, Armc9, Armcx1, Armcx2, Armcx3,
Armcx4, Armcx5, Armh1, Armh3, Arnt, Arpc2, Arpc3, Arpc4, Arpc5, Arpc5l, Arpp19, Arpp21, Arrb1, Arrb2, Arrdc1, Arrdc3, Arrdc4, Arsa, Arsb, Arsk, Art2b, Arv1, Arvcf, Asah1, Asap1,
Asap2, Asap3, Asb1, Asb13, Asb15, Asb2, Asb3, Asb6, Asb7, Asb8, Ascc1, Ascc2, Ascl4, Asf1a, Asf1b, Ash1l, Ash2l, Asl, Asnsd1, Aspa, Asph, Asphd1, Aspm, Aspscr1, Asrgl1,
Ass1, Aste1, Astl, Asxl1, Asxl2, Atad1, Atad2, Atad2b, Atad3a, Atad5, Atat1, Ate1, Atf1, Atf2, Atf3, Atf6, Atf6b, Atf7, Atf7ip, Atg10, Atg101, Atg12, Atg13, Atg14, Atg16l1,
Atg16l2, Atg2a, Atg2b, Atg3, Atg4a, Atg4b, Atg4c, Atg4d, Atg5, Atg7, Atg9a, Atg9b, Atic, Atl1, Atl2, Atl3, Atm, Atmin, Atn1, Atosa, Atosb, Atox1, Atp10a, Atp10d, Atp11a,
Atp11b, Atp11c, Atp13a1, Atp13a2, Atp13a3, Atp1a1, Atp1a2, Atp1a3, Atp1b1, Atp1b3, Atp23, Atp2a2, Atp2a3, Atp2b1, Atp2b4, Atp2c1, Atp5f1a, Atp5f1b, Atp5f1c, Atp5f1d, Atp5f1e, Atp5if1, Atp5mc1, Atp5mc2, Atp5mc3,
Atp5me, Atp5mf, Atp5mg, Atp5mj, Atp5mk, Atp5pb, Atp5pd, Atp5pf, Atp5po, Atp6ap1, Atp6ap2, Atp6v0a1, Atp6v0a2, Atp6v0b, Atp6v0c, Atp6v0d1, Atp6v0d2, Atp6v1a, Atp6v1b2, Atp6v1c1, Atp6v1d, Atp6v1e1, Atp6v1f, Atp6v1g1, Atp6v1g2,
Atp6v1h, Atp7a, Atp7b, Atp8a1, Atp8a2, Atp8b2, Atp8b4, Atp8b5, Atp9b, Atpaf1, Atpaf2, Atpsckmt, Atr, Atraid, Atrip, Atrn, Atrnl1, Atrx, Atxn1, Atxn10, Atxn1l, Atxn2, Atxn2l, Atxn3, Atxn7l1,
Atxn7l2, Atxn7l3, Atxn7l3b, AU040320, AU041133, Auh, Aunip, Aup1, Aurka, Aurkaip1, Aurkb, Aven, Avl9, Avpi1, AW554918, Axdnd1, Axin1, Axin2, Azi2, Azin1, B230217C12Rik, B230307C23Rik, B2m, B3galnt2, B3galt5,
B3gat3, B3gnt9, B430305J03Rik, B4galnt1, B4galt1, B4galt3, B4galt5, B4galt7, B930094E09Rik, B9d1, Babam1, Babam2, Bacc1, Bace1, Bach2, Bad, Bag1, Bag3, Bag4, Bag5, Bag6, Bahd1, Baiap2, Baiap3, Bak1,
Bambi, Banf1, Bank1, Banp, Bap1, Bard1, Barhl1, Barhl2, Basp1, Batf, Batf3, Bax, Baz1a, Baz1b, Baz2b, BB014433, Bbc3, Bbip1, Bbof1, Bbs1, Bbs10, Bbs12, Bbs4, Bbs5, Bbs9,
Bbx, BC024978, BC025920, BC049762, BC051142, BC106179, Bcap29, Bcap31, Bcar3, Bcas2, Bcas3, Bcat2, Bccip, Bcdin3d, Bckdha, Bckdhb, Bckdk, Bcl10, Bcl11a, Bcl11b, Bcl2, Bcl2a1b, Bcl2a1d, Bcl2l1, Bcl2l11,
Bcl2l12, Bcl2l13, Bcl2l14, Bcl2l15, Bcl2l2, Bcl3, Bcl6, Bcl6b, Bcl7a, Bcl7b, Bcl7c, Bcl9, Bclaf1, Bclaf3, Bco2, Bcor, Bcorl1, Bcr, Bcs1l, Bdh1, Bdp1, Becn1, Bend3, Bend4, Bend5,
Bend6, Bend7, Best1, Bet1, Bet1l, Bfar, Bfsp2, Bgn, Bhlhb9, Bhlhe40, Bhlhe41, Bicd1, Bicd2, Bicdl1, Bid, Bin2, Bin3, Birc2, Birc3, Birc5, Birc6, Bivm, Blcap, Blk, Blmh,
Bloc1s1, Bloc1s4, Bloc1s5, Bloc1s6, Bltp1, Bltp3a, Bltp3b, Blvra, Blvrb, Blzf1, Bmal1, Bmf, Bmi1, Bmp1, Bmp2k, Bmp7, Bmpr2, Bms1, Bnip1, Bnip2, Bnip3, Bod1, Bod1l, Bola1, Bola2,
Bola3, Boll, Bop1, Bora, Borcs5, Borcs6, Borcs7, Borcs8, Bpgm, Bphl, Bpi, Bpifb3, Bpnt2, Bptf, Braf, Brap, Brat1, Brca1, Brca2, Brd1, Brd10, Brd2, Brd3, Brd4, Brd7,
Brd8, Brd9, Brf2, Bri3, Bri3bp, Brip1, Brix1, Brk1, Brme1, Brms1, Brms1l, Brox, Brpf1, Brpf3, Brwd1, Brwd3, Bscl2, Bsdc1, Bsg, Bspry, Bst2, Btaf1, Btbd1, Btbd10, Btbd19,
Btbd2, Btbd6, Btbd7, Btbd8, Btbd9, Btf3l4, Btg1, Btg2, Btla, Btnl10, Btrc, Bub1, Bub1b, Bub3, Bud13, Bud23, Bud31, Bysl, Bzw1, Bzw2, C1galt1, C1qbp, C1ql4, C1qtnf1, C1qtnf6,
C2, C2cd2, C2cd2l, C2cd3, C2cd5, C730034F03Rik, C8g, Ca11, Ca13, Ca14, Ca2, Ca7, Ca9, Caap1, Cab39, Cab39l, Cabcoco1, Cabin1, Cables1, Cables2, Cabp1, Cabyr, Cacfd1, Cacna1a, Cacna1d,
Cacna1g, Cacna1s, Cacnb3, Cacng2, Cactin, Cacul1, Cacybp, Cad, Cadm4, Cage1, Calcoco1, Calcrl, Calhm2, Calhm6, Calm1, Calm2, Calm3, Calr, Calr3, Calu, Camk1d, Camk2b, Camk2d, Camk2g, Camkk1,
Camkk2, Camkmt, Caml, Camsap1, Camsap2, Camta1, Camta2, Cand1, Cant1, Canx, Cap1, Cap2, Capn1, Capn10, Capn15, Capn2, Capn3, Capn5, Capns1, Caprin1, Caprin2, Capsl, Capza1, Capza2, Capzb,
Card10, Card11, Card19, Card6, Carf, Carhsp1, Carinh, Carm1, Carmil1, Carnmt1, Cars1, Cars2, Casc3, Cask, Caskin2, Casp1, Casp2, Casp6, Casp7, Casp8, Casp8ap2, Casp9, Cass4, Castor1, Castor2,
Casz1, Cat, Catsper2, Catspere2, Catsperg1, Cbarp, Cbfa2t2, Cbfa2t3, Cbfb, Cbl, Cblb, Cblc, Cbll1, Cbln3, Cbr3, Cbr4, Cbx1, Cbx2, Cbx4, Cbx5, Cbx6, Cbx7, Cby1, Cc2d1a, Cc2d1b,
Ccar1, Ccar2, Ccdc102a, Ccdc107, Ccdc112, Ccdc116, Ccdc117, Ccdc12, Ccdc122, Ccdc124, Ccdc126, Ccdc127, Ccdc134, Ccdc136, Ccdc137, Ccdc138, Ccdc146, Ccdc148, Ccdc15, Ccdc157, Ccdc162, Ccdc163, Ccdc166, Ccdc17, Ccdc174,
Ccdc177, Ccdc18, Ccdc181, Ccdc186, Ccdc187, Ccdc191, Ccdc25, Ccdc28a, Ccdc28b, Ccdc30, Ccdc34, Ccdc38, Ccdc40, Ccdc43, Ccdc47, Ccdc50, Ccdc51, Ccdc57, Ccdc59, Ccdc6, Ccdc61, Ccdc62, Ccdc66, Ccdc69, Ccdc71,
Ccdc73, Ccdc74a, Ccdc77, Ccdc83, Ccdc85b, Ccdc85c, Ccdc86, Ccdc87, Ccdc88a, Ccdc88b, Ccdc88c, Ccdc9, Ccdc90b, Ccdc92, Ccdc93, Ccdc97, Cchcr1, Ccin, Ccl25, Ccl4, Ccl5, Ccl9, Ccm2, Ccna2, Ccnb1,
Ccnb2, Ccnc, Ccnd2, Ccnd3, Ccndbp1, Ccne1, Ccnf, Ccng1, Ccng2, Ccnh, Ccni, Ccnj, Ccnjl, Ccnk, Ccnl1, Ccnl2, Ccno, Ccnq, Ccnt1, Ccnt2, Ccny, Ccnyl1, Ccp110, Ccpg1, Ccr1,
Ccr4, Ccr5, Ccr7, Ccr8, Ccr9, Ccs, Ccser2, Cct3, Cct4, Cct5, Cct7, Cct8, Ccz1, Cd101, Cd151, Cd160, Cd164, Cd180, Cd1d1, Cd2, Cd200r1, Cd200r3, Cd200r4, Cd244a, Cd247,
Cd27, Cd274, Cd28, Cd2ap, Cd2bp2, Cd300lf, Cd320, Cd33, Cd37, Cd3e, Cd3g, Cd40, Cd44, Cd46, Cd47, Cd48, Cd5, Cd52, Cd53, Cd55, Cd59b, Cd6, Cd68, Cd69, Cd7,
Cd72, Cd74, Cd79a, Cd82, Cd83, Cd86, Cd8a, Cd8b1, Cd96, Cd99l2, Cdadc1, Cdan1, Cdc123, Cdc14a, Cdc14b, Cdc16, Cdc20, Cdc20b, Cdc23, Cdc25a, Cdc25b, Cdc25c, Cdc26, Cdc27, Cdc34,
Cdc37, Cdc40, Cdc42, Cdc42bpa, Cdc42bpb, Cdc42ep2, Cdc42ep3, Cdc42se1, Cdc42se2, Cdc45, Cdc50a, Cdc5l, Cdc6, Cdc7, Cdc73, Cdca2, Cdca3, Cdca4, Cdca5, Cdca7l, Cdca8, Cdh1, Cdh23, Cdh24, Cdh7,
Cdin1, Cdip1, Cdipt, Cdiptos, Cdk1, Cdk11b, Cdk12, Cdk13, Cdk14, Cdk16, Cdk17, Cdk19, Cdk20, Cdk2ap1, Cdk2ap2, Cdk4, Cdk5, Cdk5r1, Cdk5rap1, Cdk5rap2, Cdk5rap3, Cdk6, Cdk7, Cdk8, Cdk9,
Cdkal1, Cdkl3, Cdkl4, Cdkl5, Cdkn1b, Cdkn1c, Cdkn2a, Cdkn2aip, Cdkn2b, Cdkn2d, Cdkn3, Cdnf, Cdon, Cdpf1, Cdr2, Cdr2l, Cds1, Cds2, Cdt1, Cdv3, Cdyl, Cdyl2, Ceacam2, Cebpa, Cebpb,
Cebpd, Cebpg, Cebpz, Cebpzos, Celf1, Celf2, Celf5, Celsr1, Celsr2, Cemip, Cemip2, Cenatac, Cenpa, Cenpe, Cenpf, Cenph, Cenpi, Cenpk, Cenpl, Cenpn, Cenpo, Cenpp, Cenpq, Cenps, Cenpt,
Cenpu, Cenpv, Cenpw, Cenpx, Cep104, Cep112, Cep120, Cep126, Cep128, Cep131, Cep135, Cep152, Cep164, Cep19, Cep192, Cep20, Cep250, Cep295, Cep295nl, Cep350, Cep41, Cep43, Cep44, Cep57, Cep57l1,
Cep63, Cep68, Cep70, Cep76, Cep78, Cep83, Cep85, Cep85l, Cep89, Cep95, Cep97, Cept1, Cercam, Cerkl, Cers2, Cers4, Cers5, Cers6, Cert1, Cetn2, Cetn3, Cetn4, Cfap119, Cfap126, Cfap184,
Cfap20, Cfap20dc, Cfap210, Cfap298, Cfap299, Cfap300, Cfap36, Cfap410, Cfap45, Cfap46, Cfap52, Cfap54, Cfap57, Cfap61, Cfap77, Cfap97, Cfdp1, Cfl1, Cflar, Cfp, Cgas, Cggbp1, Cgn, Cgref1, Cgrrf1,
Chac1, Chac2, Chad, Chadl, Chaf1a, Chaf1b, Champ1, Chchd1, Chchd10, Chchd2, Chchd2l2, Chchd3, Chchd4, Chchd5, Chchd6, Chchd7, Chd1, Chd1l, Chd2, Chd4, Chd6, Chd7, Chd8, Chd9, Chdh,
Chek1, Chek2, Cherp, Chfr, Chic2, Chid1, Chil5, Chka, Chkb, Chmp1a, Chmp1b2, Chmp2a, Chmp2b, Chmp3, Chmp4b, Chmp5, Chmp6, Chmp7, Chn2, Chordc1, Chp1, Chpf, Chpf2, Chpt1, Chrna9,
Chrnb4, Chrne, Chst10, Chst11, Chst12, Chst15, Chsy1, Chtf18, Chtf8, Chtop, Chuk, Churc1, Ciao1, Ciao2a, Ciao2b, Ciao3, Ciapin1, Ciart, Cib1, Cic, Ciita, Cilk1, Cilp2, Cimap3, Cinp,
Cip2a, Cipc, Cirbp, Cirsr, Cisd1, Cisd2, Cisd3, Cish, Cit, Cited2, Cited4, Ciz1, Ckap2, Ckap2l, Ckap5, Cks1b, Cks2, Clasp1, Clasp2, Clasrp, Clcc1, Clcf1, Clcn2, Clcn3, Clcn4,
Clcn5, Clcn6, Clcn7, Cldn12, Cldnd1, Clec12a, Clec16a, Clec2d, Clec2i, Clec4a1, Clec4a2, Clec4a4, Clec4g, Clhc1, Clic1, Clic4, Clic5, Clic6, Clint1, Clip1, Clip2, Clk2, Clk4, Cln3, Cln5,
Cln6, Cln8, Clns1a, Clock, Clp1, Clpb, Clpp, Clptm1, Clptm1l, Clpx, Clspn, Clstn3, Clta, Cltb, Cltc, Cluh, Clybl, Cmah, Cmas, Cmc1, Cmc2, Cmip, Cmpk1, Cmpk2, Cmss1,
Cmtm3, Cmtm4, Cmtm6, Cmtm7, Cmtr1, Cmtr2, Cnbd1, Cnbd2, Cnbp, Cndp2, Cnep1r1, Cnih1, Cnih4, Cnksr3, Cnn2, Cnn3, Cnnm2, Cnnm3, Cnot1, Cnot10, Cnot11, Cnot12, Cnot2, Cnot3, Cnot4,
Cnot6, Cnot6l, Cnot7, Cnot8, Cnot9, Cnp, Cnppd1, Cnpy2, Cnpy3, Cnpy4, Cnr2, Cnst, Cntd1, Cntln, Cntrl, Cntrob, Coa3, Coa4, Coa5, Coa6, Coa7, Coa8, Coasy, Cobll1, Cog1,
Cog2, Cog3, Cog4, Cog5, Cog6, Cog7, Cog8, Coil, Col11a2, Col15a1, Col1a1, Col27a1, Col9a3, Colgalt1, Commd1, Commd10, Commd1b, Commd2, Commd3, Commd4, Commd5, Commd6, Commd7, Commd8, Commd9,
Comt, Comtd1, Cop1, Copa, Copb1, Copb2, Cope, Copg1, Copg2, Coprs, Cops2, Cops3, Cops4, Cops5, Cops6, Cops7a, Cops7b, Cops8, Cops9, Copz1, Coq10b, Coq2, Coq3, Coq4, Coq5,
Coq6, Coq8a, Coq8b, Coq9, Coro1a, Coro1b, Coro1c, Coro2a, Coro7, Cotl1, Cox10, Cox11, Cox14, Cox15, Cox16, Cox17, Cox18, Cox19, Cox20, Cox4i1, Cox4i2, Cox5a, Cox5b, Cox5b-ps, Cox6a1,
Cox6b1, Cox6c, Cox7a1, Cox7a2, Cox7a2l, Cox7c, Cox8a, Coxfa4, Coxfa4l3, Cp, Cpap, Cpd, Cpeb2, Cpeb3, Cplane1, Cpm, Cpne1, Cpne2, Cpne3, Cpne5, Cpne7, Cpped1, Cpsf1, Cpsf2, Cpsf3,
Cpsf4, Cpsf6, Cpt2, Cptp, Cr1l, Cradd, Cramp1, Crat, Crb2, Crb3, Crbn, Crcp, Creb1, Creb3, Creb3l4, Creb5, Crebl2, Crebrf, Crebzf, Creg1, Creld1, Creld2, Crem, Crim1, Crip1,
Crip2, Cript, Cripto, Crk, Crkl, Crlf2, Crlf3, Crls1, Crmp1, Crnkl1, Crocc, Crot, Crtam, Crtap, Crtc1, Crtc2, Cry1, Cry2, Cryba2, Cryba4, Crybb2, Crybg1, Crybg2, Crygb, Cryl1,
Cryz, Cryzl1, Cs, Csde1, Cse1l, Csf1, Csf2, Csgalnact2, Csk, Csmd2, Csn1s1, Csn2, Csn3, Csnk1a1, Csnk1d, Csnk1e, Csnk1g1, Csnk1g2, Csnk2a1, Csnk2a2, Csnk2b, Cspp1, Csrnp1, Csrnp2, Csrp1,
Csrp2, Cst3, Cst7, Csta2, Cstad, Cstb, Cstdc4, Cstf2, Cstf2t, Cstf3, Ctbp1, Ctc1, Ctcf, Ctdnep1, Ctdp1, Ctdsp1, Ctdsp2, Ctdspl, Ctdspl2, Ctla2a, Ctla2b, Ctla4, Ctnna1, Ctnna3, Ctnnal1,
Ctnnb1, Ctnnbip1, Ctnnbl1, Ctnnd1, Ctns, Ctps1, Ctr9, Ctsa, Ctsb, Ctsc, Ctsd, Ctse, Ctsh, Ctsl, Ctso, Ctsw, Cttn, Ctu2, Ctxn1, Ctxn2, Cuedc1, Cuedc2, Cul2, Cul3, Cul4a,
Cul4b, Cul5, Cul7, Cuta, Cutc, Cux1, Cwc15, Cwc22, Cwc25, Cwc27, Cwf19l1, Cwf19l2, Cx3cr1, Cxadr, Cxcl10, Cxcr3, Cxcr4, Cxcr5, Cxcr6, Cxxc1, Cxxc4, Cxxc5, Cyb561a3, Cyb561d1, Cyb561d2,
Cyb5a, Cyb5b, Cyb5d1, Cyb5d2, Cyb5r1, Cyb5r4, Cyb5rl, Cyba, Cybrd1, Cyc1, Cycs, Cyfip2, Cyhr1, Cyld, Cyp11a1, Cyp20a1, Cyp2s1, Cyp2u1, Cyp39a1, Cyp46a1, Cyp4f13, Cyp51, Cyren, Cyria, Cyrib,
Cysltr2, Cystm1, Cyth1, Cyth2, Cyth3, Cyth4, Cytip, Czib, D16Ertd472e, D2hgdh, D3Ertd751e, D5Ertd579e, D630039A03Rik, D630045J12Rik, D8Ertd738e, D930048N14Rik, Dab2ip, Dact3, Dad1, Dag1, Daglb, Dalrd3, Dap, Dap3, Dapk1,
Dapk2, Dapk3, Dapp1, Dars2, Daxx, Dazap1, Dazap2, Dbf4, Dbi, Dbil5, Dbn1, Dbnl, Dbp, Dbr1, Dbt, Dcaf1, Dcaf10, Dcaf11, Dcaf12, Dcaf13, Dcaf15, Dcaf17, Dcaf5, Dcaf6, Dcaf7,
Dcaf8, Dcakd, Dcbld2, Dcdc2b, Dck, Dclk1, Dclk2, Dclre1a, Dclre1b, Dclre1c, Dcp1a, Dcp1b, Dcph1, Dcps, Dctd, Dctn1, Dctn2, Dctn3, Dctn4, Dctn5, Dctn6, Dctpp1, Dcun1d1, Dcun1d3, Dcun1d4,
Dcun1d5, Dda1, Ddah2, Ddb1, Ddb2, Ddc, Ddhd1, Ddhd2, Ddi2, Ddias, Ddit3, Ddit4, Ddost, Ddr1, Ddrgk1, Ddt, Ddx1, Ddx10, Ddx11, Ddx18, Ddx19a, Ddx20, Ddx21, Ddx23, Ddx24,
Ddx25, Ddx27, Ddx28, Ddx31, Ddx39a, Ddx39b, Ddx3x, Ddx41, Ddx42, Ddx46, Ddx47, Ddx49, Ddx50, Ddx51, Ddx52, Ddx54, Ddx55, Ddx56, Ddx6, Ddx60, Deaf1, Decr1, Decr2, Dedd, Dedd2,
Def6, Def8, Defb26, Defb30, Degs1, Dek, Dele1, Dennd10, Dennd11, Dennd1a, Dennd1b, Dennd1c, Dennd2c, Dennd2d, Dennd3, Dennd4a, Dennd4b, Dennd4c, Dennd5a, Dennd5b, Dennd6a, Dennd6b, Denr, Depdc1a, Depdc1b,
Depdc5, Deptor, Dera, Derl1, Derl2, Derl3, Derpc, Des, Desi1, Desi2, Det1, Dexi, Dffa, Dffb, Dgat1, Dgat2, Dgcr2, Dgcr6, Dgcr8, Dgkd, Dgke, Dgkg, Dgkz, Dglucy, Dguok,
Dhcr24, Dhcr7, Dhdds, Dhdh, Dhfr, Dhodh, Dhps, Dhrs11, Dhrs13, Dhrs4, Dhrs7, Dhrs7b, Dhrs9, Dhtkd1, Dhx15, Dhx16, Dhx29, Dhx30, Dhx32, Dhx33, Dhx34, Dhx35, Dhx36, Dhx37, Dhx38,
Dhx40, Dhx57, Dhx8, Dhx9, Diablo, Diaph1, Diaph2, Diaph3, Dicer1, Dido1, Dimt1, Dip2a, Dip2b, Dip2c, Dipk1a, Dipk1b, Dipk2a, Diras2, Dis3, Dis3l, Dis3l2, Disc1, Disp1, Disp2, Dkc1,
Dld, Dlg1, Dlg4, Dlgap3, Dlgap4, Dlgap5, Dlk2, Dll1, Dll4, Dlst, Dlx2, Dlx4, Dmac1, Dmac2, Dmac2l, Dmap1, Dmpk, Dmtf1, Dmwd, Dmxl1, Dnaaf1, Dnaaf10, Dnaaf11, Dnaaf19, Dnaaf5,
Dnah11, Dnah17, Dnah7a, Dnah8, Dnai1, Dnai2, Dnai3, Dnai4, Dnai7, Dnaja1, Dnaja2, Dnaja3, Dnaja4, Dnajb1, Dnajb11, Dnajb12, Dnajb13, Dnajb14, Dnajb2, Dnajb4, Dnajb5, Dnajb6, Dnajb9, Dnajc1, Dnajc10,
Dnajc11, Dnajc13, Dnajc14, Dnajc15, Dnajc16, Dnajc17, Dnajc18, Dnajc19, Dnajc2, Dnajc21, Dnajc22, Dnajc24, Dnajc25, Dnajc28, Dnajc3, Dnajc30, Dnajc4, Dnajc5, Dnajc6, Dnajc7, Dnajc8, Dnajc9, Dnal4, Dnali1, Dnase1l1,
Dnase2a, Dnhd1, Dnlz, Dnm1, Dnm1l, Dnm2, Dnm3, Dnmbp, Dnmt1, Dnmt3a, Dnmt3b, Dnpep, Dnttip1, Dnttip2, Doc2a, Dock10, Dock11, Dock2, Dock3, Dock4, Dock6, Dock8, Dock9, Dohh, Dok2,
Dok3, Dolk, Dolpp1, Donson, Dop1a, Dop1b, Dot1l, Dpagt1, Dpcd, Dpep2, Dpf1, Dpf2, Dph1, Dph2, Dph3, Dph5, Dph6, Dph7, Dpm1, Dpm2, Dpp3, Dpp8, Dpp9, Dpy19l1, Dpy19l3,
Dpy19l4, Dpy30, Dpysl2, Dpysl5, Dr1, Dram1, Dram2, Drap1, Drc1, Drc10, Drc12, Drc2, Drc3, Drc8, Drd1, Drg1, Drg2, Drosha, Dscc1, Dsel, Dsn1, Dsp, Dst, Dstyk, Dtd1,
Dtd2, Dtl, Dtnb, Dtnbp1, Dtwd1, Dtx1, Dtx3l, Dtx4, Dtymk, Duox2, Duoxa1, Duoxa2, Dus1l, Dus2, Dus3l, Dus4l, Dusp1, Dusp10, Dusp11, Dusp12, Dusp13, Dusp14, Dusp16, Dusp18, Dusp19,
Dusp2, Dusp23, Dusp28, Dusp3, Dusp5, Dusp6, Dusp7, Dusp8, Dut, Dvl1, Dvl2, Dvl3, Dxo, Dym, Dync1h1, Dync1i2, Dync1li1, Dync2h1, Dynll1, Dynll2, Dynlrb2, Dynlt1, Dynlt2b, Dynlt5, Dyrk1a,
Dyrk1b, Dyrk2, Dzank1, Dzip1, Dzip3, E030030I06Rik, E130114P18Rik, E2f1, E2f2, E2f3, E2f4, E2f5, E2f6, E2f7, E2f8, E4f1, Eaf1, Eaf2, Eapp, Ears2, Ebi3, Ebna1bp2, Ebpl, Ecd, Ece1,
Ece2, Ech1, Echdc1, Echdc3, Echs1, Eci2, Ecm1, Ecpas, Ecsit, Ect2, Edar, Edc3, Edc4, Edem1, Edem2, Edem3, Edf1, Edrf1, Eea1, Eed, Eef1a1, Eef1akmt1, Eef1akmt2, Eef1akmt3, Eef1akmt4,
Eef1b2, Eef1d, Eef1e1, Eef1g, Eef2, Eef2k, Eef2kmt, Eefsec, Eeig1, Eeig2, Eepd1, Efcab11, Efcab14, Efcab7, Efcab8, Efcab9, Efemp2, Efhc1, Efl1, Efna4, Efnb1, Efnb2, Efr3a, Eftud2, Egf,
Egln1, Egln2, Egln3, Egr1, Egr2, Egr3, Ehbp1, Ehbp1l1, Ehd1, Ehd3, Ehd4, Ehf, Ehmt1, Ehmt2, Eid2, Eid2b, Eif1, Eif1a, Eif1ad, Eif1ax, Eif1b, Eif2a, Eif2ak1, Eif2ak4, Eif2b1,
Eif2b2, Eif2b3, Eif2b4, Eif2b5, Eif2d, Eif2s1, Eif2s2, Eif2s3x, Eif3a, Eif3b, Eif3c, Eif3d, Eif3e, Eif3f, Eif3g, Eif3h, Eif3i, Eif3j1, Eif3k, Eif3l, Eif3m, Eif4a1, Eif4a2, Eif4a3, Eif4b,
Eif4e, Eif4e2, Eif4ebp1, Eif4ebp2, Eif4ebp3, Eif4enif1, Eif4g1, Eif4g2, Eif4g3, Eif4h, Eif5, Eif5a, Eif5a2, Eif5b, Elac1, Elac2, Elapor1, Elavl1, Elf1, Elf2, Elf4, Elk1, Elk3, Elk4, Ell,
Ell2, Ell3, Elmo1, Elmo2, Elmod2, Elmod3, Eloa, Elob, Eloc, Elof1, Elovl1, Elovl4, Elovl5, Elovl6, Elovl7, Elp1, Elp2, Elp3, Elp4, Elp5, Elp6, Emb, Emc1, Emc10, Emc2,
Emc3, Emc4, Emc6, Emc7, Emc8, Emc9, Emd, Eme1, Eme2, Emg1, Emid1, Emilin2, Eml4, Eml5, Emp1, Emp3, Emsy, Enc1, Endou, Endov, Eng, Engase, Enkd1, Enkur, Eno1,
Eno2, Enoph1, Enox2, Enpp1, Enpp4, Enpp5, Enthd1, Entpd1, Entpd5, Entpd6, Entpd7, Entr1, Entrep3, Eny2, Eogt, Eomes, Ep300, Ep400, Epas1, Epb41, Epb41l1, Epb41l2, Epb41l4a, Epb41l4b, Epc1,
Epc2, Epg5, Epha2, Ephb2, Ephb6, Ephx1, Ephx4, Epm2aip1, Epn1, Epo, Eprs1, Eps15, Eps15l1, Eps8l2, Epsti1, Eqtn, Eral1, Erap1, Erbin, Erc1, Ercc1, Ercc2, Ercc3, Ercc4, Ercc5,
Ercc6l, Ercc6l2, Ercc8, Erfe, Erg28, Ergic1, Ergic2, Ergic3, Erh, Eri1, Eri2, Eri3, Erich1, Erich3, Erlec1, Erlin1, Erlin2, Erln, Ermp1, Ern1, Ero1a, Ero1b, Erp29, Erp44, Errfi1,
Esco1, Esco2, Esd, Esf1, Espl1, Espn, Esrp1, Esrp2, Esrra, Ess2, Esyt1, Esyt2, Etf1, Etfa, Etfb, Etfbkmt, Etfdh, Etfrf1, Etnk1, Ets1, Ets2, Etv1, Etv3, Etv5, Etv6,
Evi2a, Evi2b, Evi5, Evi5l, Evl, Ewsr1, Exd1, Exd2, Exo1, Exo5, Exoc1, Exoc2, Exoc3, Exoc3l, Exoc4, Exoc5, Exoc6b, Exoc7, Exoc8, Exosc1, Exosc10, Exosc2, Exosc3, Exosc4, Exosc5,
Exosc7, Exosc8, Exosc9, Exph5, Ext1, Ext2, Extl1, Extl2, Extl3, Eya1, Eya2, Eya3, Ezh1, Ezr, F2r, F8, F8a, Fa2h, Faah, Faap100, Faap20, Faap24, Fabp3, Fadd, Fads1,
Faf1, Faf2, Fah, Fahd1, Fahd2a, Faim, Fam107b, Fam110a, Fam111a, Fam114a2, Fam117a, Fam117b, Fam120a, Fam120b, Fam120c, Fam124b, Fam131b, Fam133b, Fam13b, Fam149b, Fam151b, Fam161b, Fam162a, Fam168a, Fam168b,
Fam169b, Fam171a1, Fam171a2, Fam171b, Fam174a, Fam174c, Fam185a, Fam187b, Fam193a, Fam193b, Fam199x, Fam204a, Fam20b, Fam216a, Fam219a, Fam219b, Fam220a, Fam221a, Fam222a, Fam222b, Fam227a, Fam227b, Fam229b, Fam234a, Fam234b,
Fam240a, Fam241a, Fam241b, Fam32a, Fam3a, Fam3c, Fam43a, Fam50a, Fam53a, Fam53b, Fam53c, Fam72a, Fam76a, Fam76b, Fam78a, Fam78b, Fam89b, Fam8a1, Fam90a1b, Fam91a1, Fam98a, Fam98b, Fam98c, Fan1, Fanca,
Fancc, Fancd2, Fance, Fancg, Fanci, Fancl, Fancm, Fank1, Far1, Farp1, Farp2, Farsa, Farsb, Fas, Fasl, Fasn, Fastk, Fastkd1, Fastkd2, Fastkd3, Fastkd5, Fau, Fbf1, Fbh1, Fbl,
Fbln2, Fbrsl1, Fbxl12, Fbxl13, Fbxl14, Fbxl15, Fbxl17, Fbxl18, Fbxl19, Fbxl2, Fbxl20, Fbxl21, Fbxl3, Fbxl4, Fbxl5, Fbxl6, Fbxl9, Fbxo10, Fbxo11, Fbxo17, Fbxo2, Fbxo22, Fbxo24, Fbxo25, Fbxo27,
Fbxo28, Fbxo3, Fbxo30, Fbxo31, Fbxo32, Fbxo33, Fbxo34, Fbxo36, Fbxo38, Fbxo4, Fbxo42, Fbxo43, Fbxo44, Fbxo45, Fbxo46, Fbxo48, Fbxo5, Fbxo6, Fbxo7, Fbxo8, Fbxo9, Fbxw10, Fbxw11, Fbxw17, Fbxw2,
Fbxw4, Fbxw5, Fbxw7, Fbxw8, Fbxw9, Fcer1a, Fcer1g, Fcer2a, Fcgr3, Fcho1, Fchsd1, Fchsd2, Fcor, Fcrl1, Fcrl5, Fdft1, Fdps, Fdx1, Fdx2, Fdxacb1, Fdxr, Fech, Fem1a, Fem1b, Fen1,
Fermt3, Ferry3, Fes, Ffar2, Fgd2, Fgd3, Fgd6, Fgf13, Fgf17, Fgf18, Fgf20, Fgf9, Fgfr1op2, Fgfr2, Fgfr3, Fgfrl1, Fggy, Fgl2, Fgr, Fh1, Fhip1b, Fhip2a, Fhit, Fhl4, Fhod1,
Fibp, Ficd, Fig4, Fignl1, Filip1l, Fip1l1, Fis1, Fitm2, Fiz1, Fkbp10, Fkbp15, Fkbp1a, Fkbp3, Fkbp4, Fkbp5, Fkbp8, Fkbpl, Fkrp, Fktn, Flad1, Flcn, Fli1, Flii, Flnb, Flot1,
Flot2, Flt3, Flt3l, Flt4, Flvcr1, Flywch1, Flywch2, Fmc1, Fmnl1, Fmnl3, Fmr1, Fn3k, Fn3krp, Fnbp1, Fnbp4, Fndc10, Fndc11, Fndc3a, Fndc5, Fnta, Fntb, Focad, Fos, Fosb, Fosl1,
Fosl2, Foxa3, Foxd2, Foxj1, Foxj2, Foxj3, Foxk1, Foxk2, Foxm1, Foxn2, Foxn3, Foxo1, Foxo3, Foxo4, Foxo6, Foxp1, Foxp3, Foxp4, Foxq1, Foxred1, Foxred2, Fpgs, Fpgt, Fra10ac1, Fras1,
Frat1, Frat2, Frg1, Frg2f1, Frmd4a, Frmd4b, Frmd5, Frmd6, Frmd8, Frs2, Frs3, Fry, Fryl, Frzb, Fscn1, Fscn3, Fsd1l, Fsip1, Fst, Fstl3, Fth1, Ftl1, Fto, Ftsj1, Ftsj3,
Fubp3, Fuca1, Fuca2, Fundc1, Fundc2, Furin, Fus, Fut2b, Fut7, Fuz, Fv1, Fxn, Fxr1, Fxr2, Fxyd4, Fxyd5, Fxyd7, Fyb1, Fyco1, Fyn, Fyttd1, Fzd2, Fzd4, Fzd5, Fzd7,
Fzd9, Fzr1, G0s2, G2e3, G3bp1, G3bp2, G430095P16Rik, G6pc3, G6pdx, Gaa, Gabarap, Gabarapl2, Gabbr1, Gabpa, Gabpb1, Gabpb2, Gabra2, Gabrd, Gabrr2, Gad1, Gadd45a, Gadd45b, Gadd45g, Gadd45gip1, Gak,
Gale, Galk1, Galk2, Galm, Galns, Galnt1, Galnt10, Galnt11, Galnt12, Galnt2, Galnt4, Galr3, Galt, Gan, Ganab, Ganc, Gapdh, Gapvd1, Garin3, Garin5a, Garnl3, Garre1, Gars1, Gart, Gas2,
Gas2l3, Gata3, Gatad1, Gatad2a, Gatad2b, Gatb, Gatc, Gatd3a, Gba2, Gbe1, Gbf1, Gbp10, Gbp4, Gbp5, Gbp6, Gbp7, Gbp8, Gbp9, Gca, Gcat, Gcc1, Gcc2, Gcdh, Gch1, Gclc,
Gclm, Gcn1, Gdap2, Gde1, Gdf11, Gdf9, Gdi1, Gdi2, Gdpd1, Gdpd5, Gdpgp1, Gem, Gemin2, Gemin4, Gemin5, Gemin6, Gemin7, Gen1, Get1, Get3, Get4, Gfer, Gfm1, Gfm2, Gfod1,
Gfod2, Gfpt1, Gfus, Gga1, Gga3, Ggact, Ggct, Ggcx, Ggh, Ggnbp1, Ggnbp2, Ggps1, Ggt1, Ggt5, Ggt7, Ggta1, Ghdc, Ghitm, Gid8, Gimap5, Gimap6, Gimap7, Gimap8, Gimap9, Gin1,
Ginm1, Gins1, Gins2, Gins3, Gins4, Gipc1, Git1, Git2, Gjb2, Gjc1, Gk, Gk5, Glb1, Glb1l, Glcci1, Glce, Gle1, Glg1, Glipr1, Glipr2, Glis2, Glmn, Glo1, Glod4, Glrx2,
Glrx3, Glrx5, Gls, Glt8d1, Gltp, Glud1, Glul, Glyr1, Gm10190, Gm10300, Gm10306, Gm10392, Gm10428, Gm10549, Gm10642, Gm10643, Gm10644, Gm10699, Gm10762, Gm10778, Gm10840, Gm10964, Gm10974, Gm11175, Gm11444,
Gm12185, Gm12258, Gm13547, Gm16181, Gm16253, Gm19684, Gm20390, Gm20422, Gm20431, Gm20449, Gm20458, Gm20479, Gm20503, Gm20517, Gm20521, Gm20661, Gm20695, Gm20708, Gm20715, Gm21974, Gm21981, Gm21985, Gm21992, Gm26920, Gm26938,
Gm26965, Gm27021, Gm27029, Gm28036, Gm28041, Gm28042, Gm28043, Gm28044, Gm28047, Gm28051, Gm28053, Gm28557, Gm28778, Gm29094, Gm29427, Gm29609, Gm2a, Gm37988, Gm42688, Gm42791, Gm42878, Gm42957, Gm43302, Gm43552, Gm43720
